Organism: Mus musculus
Source: Alliance of Genome Resources disease annotations
Evidence codes: IEA electronic annotation

Associated genes (1):
- Col11a2 (collagen, type XI, alpha 2): implicated via orthology, IEA based on COL11A2 (Hsa)

Disease: autosomal recessive nonsyndromic deafness 53
An autosomal recessive nonsyndromic deafness that is characterized by prelingual onset with severe to profound, stable hearing loss and has material basis in mutation in the COL11A2 gene on chromosome 6p21.
Identifier: DOID:0110509
Synonyms: autosomal recessive deafness 53; AUTOSOMAL RECESSIVE NONSYNDROMIC HEARING LOSS 53; DFNB53
Parent terms: is a autosomal recessive nonsyndromic deafness
